Organism: Mus musculus
Source: miEAA, GO Annotations indirect mature

microRNAs (2):
- mmu-miR-122-5p
- mmu-miR-186-5p

microRNA set: CXCR5 chemokine receptor binding (GO:0031724)
